Seleucidis melanoleucus: curated Gene Ontology annotations
Source: UniProt-GOA
Evidence codes: ISS sequence or structural similarity

mitochondrial inner membrane (cellular component, GO:0005743)
- MT-CYB (Cytochrome b): located in, ISS
